Compound: propofol
Species: Homo sapiens
Database: DrugCentral

Targets (13):
- FAAH (fatty acid amide hydrolase): pIC50 4.284; enzyme
- GABRA2 (gamma-aminobutyric acid type A receptor subunit alpha2): positive allosteric modulator; mechanism of action; pEC50 4.95; ion channel
- CA1 (carbonic anhydrase 1): pIC50 4.71; enzyme
- GABRB3 (gamma-aminobutyric acid type A receptor subunit beta3): positive allosteric modulator; mechanism of action; pEC50 5.39; ion channel
- CA2 (carbonic anhydrase 2): pIC50 4.005; enzyme
- SLC6A2 (solute carrier family 6 member 2): pKi 5.031; transporter
- GABRA1 (gamma-aminobutyric acid type A receptor subunit alpha1): positive allosteric modulator; mechanism of action; pEC50 5.7; ion channel
- HTR2B (5-hydroxytryptamine receptor 2B): pKi 5.456; gpcr
- GABRG2 (gamma-aminobutyric acid type A receptor subunit gamma2): positive allosteric modulator; mechanism of action; pEC50 5.7; ion channel
- HTR2C (5-hydroxytryptamine receptor 2C): pKi 5.218; gpcr
- PTGS1 (prostaglandin-endoperoxide synthase 1): pIC50 5.417; enzyme
- GABRB2 (gamma-aminobutyric acid type A receptor subunit beta2): positive allosteric modulator; mechanism of action; pEC50 5.7; ion channel
- CYP2C9 (cytochrome P450 family 2 subfamily C member 9): pIC50 4.91; enzyme
